X-linked periventricular heterotopia
Homo sapiens, Enrichr library Rare Diseases GeneRIF Gene Lists

Set type: genes associated with a disease
Resource: https://www.ncbi.nlm.nih.gov/gene/about-generif

Genes (24):
- YWHAE (tyrosine 3-monooxygenase/tryptophan 5-monooxygenase activation protein epsilon)
- EMX2 (empty spiracles homeobox 2)
- SCN1A (sodium voltage-gated channel alpha subunit 1)
- AR (androgen receptor)
- KIAA0319 (KIAA0319)
- ITGA2B (integrin subunit alpha 2b)
- BGN (biglycan)
- HIP1 (huntingtin interacting protein 1)
- PQBP1 (polyglutamine binding protein 1)
- ARFGEF2 (ARF guanine nucleotide exchange factor 2)
- INTS8 (integrator complex subunit 8)
- RELN (reelin)
- PAFAH1B1 (platelet activating factor acetylhydrolase 1b regulatory subunit 1)
- FLNA (filamin A)
- ERMARD (ER membrane associated RNA degradation)
- AKT3 (AKT serine/threonine kinase 3)
- INTS1 (integrator complex subunit 1)
- MECP2 (methyl-CpG binding protein 2)
- MAP1B (microtubule associated protein 1B)
- ELN (elastin)
- DCHS1 (dachsous cadherin-related 1)
- ITGB3 (integrin subunit beta 3)
- FAT4 (FAT atypical cadherin 4)
- NEDD4L (NEDD4 like E3 ubiquitin protein ligase)
